Disease: mitochondrial DNA depletion syndrome 3 (hepatocerebral type)
Species: Homo sapiens
Database: GenCC gene-disease validity submissions
Identifier: MONDO:0009636

Genes (1):
- DGUOK (deoxyguanosine kinase): definitive (autosomal recessive, Ambry Genetics); strong (autosomal recessive, Labcorp Genetics (formerly Invitae)) PMID:11687800 PMID:12205643; supportive (autosomal recessive, Orphanet) PMID:20301766
